# MYH11

Organism: Homo sapiens
Source: miEAA, TransmiR Transcription factors precursor

microRNAs (261):
hsa-let-7i, hsa-mir-10396a, hsa-mir-103a-2, hsa-mir-10400, hsa-mir-10527, hsa-mir-106b, hsa-mir-107, hsa-mir-1200, hsa-mir-12119, hsa-mir-12127, hsa-mir-12136, hsa-mir-1234, hsa-mir-1238, hsa-mir-124-1, hsa-mir-1244-1, hsa-mir-1244-2, hsa-mir-1244-3, hsa-mir-1244-4, hsa-mir-1266, hsa-mir-128-1, hsa-mir-1281, hsa-mir-1282, hsa-mir-1284, hsa-mir-1288, hsa-mir-1292,
hsa-mir-1296, hsa-mir-1302-10, hsa-mir-1302-11, hsa-mir-1302-2, hsa-mir-1302-3, hsa-mir-1302-9, hsa-mir-139, hsa-mir-148b, hsa-mir-153-1, hsa-mir-1537, hsa-mir-1539, hsa-mir-15a, hsa-mir-16-1, hsa-mir-181c, hsa-mir-181d, hsa-mir-1908, hsa-mir-1909, hsa-mir-1914, hsa-mir-1915, hsa-mir-196b, hsa-mir-2467, hsa-mir-25, hsa-mir-26b, hsa-mir-301a, hsa-mir-3064,
hsa-mir-3115, hsa-mir-3121, hsa-mir-3128, hsa-mir-3133, hsa-mir-3135a, hsa-mir-3136, hsa-mir-3137, hsa-mir-3138, hsa-mir-3150a, hsa-mir-3155a, hsa-mir-3162, hsa-mir-3164, hsa-mir-3165, hsa-mir-3175, hsa-mir-3177, hsa-mir-3180-1, hsa-mir-3180-2, hsa-mir-3180-3, hsa-mir-3188, hsa-mir-3190, hsa-mir-3191, hsa-mir-3198-2, hsa-mir-3202-1, hsa-mir-33a, hsa-mir-3605,
hsa-mir-3609, hsa-mir-361, hsa-mir-3613, hsa-mir-3620, hsa-mir-3648-2, hsa-mir-3652, hsa-mir-3654, hsa-mir-3658, hsa-mir-3677, hsa-mir-3678, hsa-mir-3680-2, hsa-mir-3684, hsa-mir-3692, hsa-mir-3714, hsa-mir-378e, hsa-mir-3908, hsa-mir-3917, hsa-mir-3922, hsa-mir-3936, hsa-mir-3939, hsa-mir-3940, hsa-mir-3944, hsa-mir-4257, hsa-mir-4296, hsa-mir-4306,
hsa-mir-4312, hsa-mir-4315-1, hsa-mir-4315-2, hsa-mir-4322, hsa-mir-4422, hsa-mir-4426, hsa-mir-4440, hsa-mir-4441, hsa-mir-4442, hsa-mir-4444-1, hsa-mir-4444-2, hsa-mir-4451, hsa-mir-4467, hsa-mir-4469, hsa-mir-4470, hsa-mir-4473, hsa-mir-4474, hsa-mir-4479, hsa-mir-4485, hsa-mir-4498, hsa-mir-4499, hsa-mir-4514, hsa-mir-4515, hsa-mir-4519, hsa-mir-4523,
hsa-mir-4526, hsa-mir-454, hsa-mir-4632, hsa-mir-4639, hsa-mir-4642, hsa-mir-4644, hsa-mir-4647, hsa-mir-4651, hsa-mir-4657, hsa-mir-4658, hsa-mir-4677, hsa-mir-4681, hsa-mir-4690, hsa-mir-4700, hsa-mir-4716, hsa-mir-4723, hsa-mir-4748, hsa-mir-4761, hsa-mir-4796, hsa-mir-4797, hsa-mir-4800, hsa-mir-4999, hsa-mir-5047, hsa-mir-5090, hsa-mir-5187,
hsa-mir-5190, hsa-mir-548ac, hsa-mir-548ar, hsa-mir-548e, hsa-mir-548l, hsa-mir-548s, hsa-mir-548u, hsa-mir-550a-1, hsa-mir-551a, hsa-mir-5581, hsa-mir-564, hsa-mir-568, hsa-mir-5684, hsa-mir-5696, hsa-mir-5787, hsa-mir-579, hsa-mir-580, hsa-mir-591, hsa-mir-597, hsa-mir-604, hsa-mir-6079, hsa-mir-6090, hsa-mir-612, hsa-mir-6125, hsa-mir-613,
hsa-mir-6132, hsa-mir-6133, hsa-mir-628, hsa-mir-629, hsa-mir-638, hsa-mir-647, hsa-mir-6511a-1, hsa-mir-6512, hsa-mir-6529, hsa-mir-658, hsa-mir-661, hsa-mir-663a, hsa-mir-664b, hsa-mir-671, hsa-mir-6721, hsa-mir-6726, hsa-mir-6728, hsa-mir-6732, hsa-mir-6739, hsa-mir-6740, hsa-mir-6742, hsa-mir-6743, hsa-mir-6754, hsa-mir-6755, hsa-mir-6762,
hsa-mir-6763, hsa-mir-6764, hsa-mir-6766, hsa-mir-6767, hsa-mir-6769a, hsa-mir-6770-1, hsa-mir-6770-3, hsa-mir-6771, hsa-mir-6782, hsa-mir-6787, hsa-mir-6791, hsa-mir-6793, hsa-mir-6799, hsa-mir-6801, hsa-mir-6802, hsa-mir-6803, hsa-mir-6804, hsa-mir-6807, hsa-mir-6813, hsa-mir-6816, hsa-mir-6822, hsa-mir-6825, hsa-mir-6832, hsa-mir-6833, hsa-mir-6835,
hsa-mir-6848, hsa-mir-6849, hsa-mir-6859-1, hsa-mir-6859-3, hsa-mir-6864, hsa-mir-6865, hsa-mir-6869, hsa-mir-6870, hsa-mir-6871, hsa-mir-6876, hsa-mir-6878, hsa-mir-6879, hsa-mir-6881, hsa-mir-6893, hsa-mir-7-1, hsa-mir-7110, hsa-mir-7112, hsa-mir-7114, hsa-mir-7161, hsa-mir-760, hsa-mir-762, hsa-mir-765, hsa-mir-7705, hsa-mir-7846, hsa-mir-7976,
hsa-mir-8057, hsa-mir-8075, hsa-mir-8085, hsa-mir-922, hsa-mir-93, hsa-mir-933, hsa-mir-938, hsa-mir-939, hsa-mir-940, hsa-mir-943, hsa-mir-9983
